GO0019439 aromatic compound catabolic process
Mus musculus, miEAA, miRWalk GO mature

microRNAs (1):
- mmu-miR-124-3p
